Organism: Mus musculus
Source: Gene Ontology annotations
Aspect: biological process
Evidence codes: IBA biological aspect of ancestor; IDA direct assay; IEA electronic annotation; IGI genetic interaction; IMP mutant phenotype; ISO sequence orthology; ISS sequence or structural similarity

Genes annotated directly (10):
- Naglu (alpha-N-acetylglucosaminidase (Sanfilippo disease IIIB)): acts upstream of or within, IMP PMID:25267636
- Dlg1 (discs large MAGUK scaffold protein 1): acts upstream of or within, IGI with Adam10 PMID:17301176
- Psenen (presenilin enhancer gamma secretase subunit): involved in, ISS; IEA; ISO
- Ldlrap1 (low density lipoprotein receptor adaptor protein 1): involved in, IEA; ISO
- Aph1a (aph1 homolog A, gamma secretase subunit): involved in, IEA; ISO
- Apoe (apolipoprotein E): involved in, IEA; ISO
- Psen1 (presenilin 1): involved in, ISS; IEA; ISO
- Ncstn (nicastrin): acts upstream of or within, IMP PMID:21597003 | involved in, ISS; IEA; ISO
- Tmcc2 (transmembrane and coiled-coil domains 2): involved in, IBA; IEA; ISO
- Nsg1 (neuron specific gene family member 1): involved in, IDA PMID:21084623

Shown not to apply (1):
- Prnp (prion protein): involved in, IGI with App, Psen1 PMID:20445063

Further genes annotated to more specific terms (14):
- Abca7 (ATP-binding cassette, sub-family A member 7)
- Abcg1 (ATP binding cassette subfamily G member 1)
- Adam10 (a disintegrin and metallopeptidase domain 10)
- Adam17 (a disintegrin and metallopeptidase domain 17)
- Adam19 (ADAM metallopeptidase domain 19)
- Adam9 (ADAM metallopeptidase domain 9)
- Aph1b (aph1 homolog B, gamma secretase subunit)
- Aph1c (aph1 homolog C, gamma secretase subunit)
- Apoa1 (apolipoprotein A-I)
- Bace1 (beta-site APP cleaving enzyme 1)
- Cln3 (CLN3 lysosomal/endosomal transmembrane protein, battenin)
- Dhcr24 (24-dehydrocholesterol reductase)
- Psen2 (presenilin 2)
- Sorl1 (sortilin-related receptor, LDLR class A repeats-containing)

GO term: amyloid precursor protein metabolic process
The chemical reactions and pathways involving amyloid precursor protein (APP), the precursor of amyloid-beta, a glycoprotein associated with Alzheimer's disease.
Identifier: GO:0042982
Synonyms: amyloid precursor protein metabolism; APP metabolic process; APP metabolism
Parent terms: is a protein metabolic process
Child terms with annotated genes: amyloid precursor protein biosynthetic process (1); amyloid precursor protein catabolic process (18)
